Phenylbutazone Action Pathway
Rattus norvegicus, PathWhiz, Enrichment Map gene sets

Identifier: PW000678
Note: members projected from human orthologs

Genes (25):
Cyp4f4, Ephx2, Cyp2b2, Cyp4f18, Alox12, Cyp4f17, Cbr1, Prxl2b, Ptgds, Cyp2e1, Cyp2j4, Tbxas1, Alox15, Lta4h, Ltc4s, Alox5, Ptgs1, Gpx1, Ptges, Cyp2u1, Alox12b, Ptgis, Akr1c3, Ptgs2, Alox15b
